# ZNF778 (zinc finger protein 778)

Organism: Homo sapiens
Source: TFLink, small- and large-scale evidence

Targets (2004):
FGD6, SAMD11, TRPV3, FUBP1, POLDIP3, GRIP1, SELENOS, DUS2, TNFRSF12A, MRM2, SDCCAG8, ANKRD42, TRIM46, WDR62, DCTPP1, MAP1LC3B, CCDC69, UBE2E1, FHOD1, RGS4, PEX13, ACOT13, TM7SF3, ZNF17, LRSAM1,
THBS1, COX16, TMCO1, TGFB3, MRPS10, NOB1, CADM1, IVD, ADPGK, ZBTB4, HROB, LRP3, NAXE, HOXA5, ATP2C1, STC2, OASL, NOL9, IL4I1, ZFPL1, B4GALT7, DISP1, CCDC107, EIF4EBP2, CISD1,
FAHD1, NHSL1, CCDC134, C5orf22, CCDC61, TIPIN, RPL27A, FIS1, ASB3, CHORDC1, MITD1, NUDT19, QPCTL, DCTN4, POM121C, IGF2BP3, BCLAF1, TMC7, EFCAB14, ANKRD53, DENND3, KCTD14, CRYZ, CENPH, ARHGEF28,
SERP1, RHOB, H2BC11, FBXL12, ULBP2, CLDN1, LOX, RBM15, ZNF829, NUTF2, AIFM2, SRXN1, TMEM130, ZNF286B, INTS14, ZNF655, QTGAL, DBNL, USP32, SMPD3, KLHL20, LYRM2, HOXC4, TMED4, METTL15,
ANKRD13B, KLHL12, ADAMTS6, TAF6, RPS12, GLI1, CLDN6, SQLE, CRCP, ZCCHC8, GRN, SZRD1, PHC1, NPHP3, ZNF326, CNEP1R1, INO80B-WBP1, ART5, SARS2, CCNC, DZIP1L, RMC1, GPRC5A, TUBA1C, FTCD,
SMG7, LTN1, ANO8, PIGF, RAD51C, CNOT8, RAD51D, TNFSF9, TMEM219, BTAF1, ERI1, SUZ12, SMARCB1, FA2H, G6PC3, HDGF, MINDY2, TMED2, CFAP52, SUB1, KIAA0513, SLC17A2, MRGBP, PTPA, TCF25,
TTI2, HES1, PANK1, EXTL3, NUP43, EYA4, NPPB, BSCL2, FBXL5, PHAF1, VSIR, ERN2, SIM1, CPSF4, PHYHIP, GORASP2, CD8A, SNRNP27, ZBTB26, MED13, ZNF790, WDR45, CIDEC, FBXO31, ATAT1,
RAB11B, TBL3, NDUFS3, PPP2R5D, PTPN13, MCAT, MINPP1, MUS81, NBN, ZNF280C, SNAP47, HSP90AA1, ZNF583, SUPT7L, MRPL4, MYC, DYNLT4, LIN37, SLC35A1, DHX8, SENP7, DNAJC25-GNG10, R3HDM2, CCND1, NKX3-2,
NTMT1, MFSD6, FBXW9, RPL27, CLN3, EML3, PPIL3, ZFYVE26, ME2, MARK3, WNT5A, FRAS1, INO80B, TXNRD1, TMEM63B, DERL3, C11orf98, FKBP8, GLRX5, CLTC, SPMIP6, RAP1GAP2, CHCT1, MICOS10, SKIC8,
DPP8, ATP6V1F, ZER1, LY6K, SLC6A1, ACD, CUL3, ZEB2, CORO2A, ATF7IP, ERAP2, AP3S2, DRC8, JADE2, PCNA, GREB1L, PDXK, ZCCHC24, IP6K2, ITGA3, INTS12, MRPL28, PTPRG, CCDC97, PRKRIP1,
GCHFR, DBT, IFT38, CYTH3, CBY1, CARD8, ARL6IP1, FBXW7, FBXL9P, SRSF1, SLC39A3, CDC42SE1, NFYB, CDK12, CENPL, MYCBP2, SFT2D2, SLC4A1AP, PPCDC, ICE1, TSFM, GLIPR1L1, RIT1, TBX6, SEC11A,
STX10, RPL26, EXOSC3, MLC1, BPTF, PCSK5, KRABD2, NCAPD2, MCM3AP, ABR, GAR1, H4C1, POPDC3, ATP5F1E, LTBP4, AXDND1, ZNF444, CYB5D1, CPEB3, NOPCHAP1, C1orf35, GNA13, PLEKHJ1, CCAR2, ZNF573,
TAPBP, CYP27A1, MRPS2, PEX12, EEF1AKMT4-ECE2, ZNF566, RFX5, YIPF7, ELP5, TRIM29, TBC1D8, HMG20B, ZC3H10, STAT1, POLG2, MGME1, PABPC4, RAB3D, SMARCC2, TFPT, CLPB, HOXC6, ZNF225, UBE2N, ABCB1,
SLC1A1, NADK2, MRPL51, NDUFAF1, DALRD3, SIL1, ATP6V0A1, IGSF9B, POLH, DLL3, ZNF354B, SGK1, SETD6, COPA, DYNC1I1, EIF1, ENC1, FUT8, CDK10, SREBF1, CNIH3, WDR24, PSMB7, ZNF764, TPM1,
NEDD9, RNF13, LAG3, GTF2H3, SNRNP40, MINDY1, UBAP2, IPPK, ACTR6, NME5, METTL2A, SLC7A7, STON2, EXOC7, LIMA1, BBS9, CIZ1, MATR3, RASSF7, NARS1, HSP90B1, SLC24A1, SYCP2, RPSA, MVP,
ATN1, PRKAR2B, NBPF1, GPR6, ADAMTS3, PRDX3, ZNF223, ARHGAP26, RPS20, AMOTL1, NLN, CSTF2T, POU2F1, COX6A1, TNKS2, MED11, TSC22D4, RMI1, CHMP4A, PIK3R2, ANKRD13A, SAR1A, GFRA3, TIMM29, NASP,
CCNE1, FIBP, CDC27, SCNN1A, KBTBD7, EIF2S2, PIKFYVE, VWA8, NQO2, KBTBD2, KBTBD4, NUP214, ZNF286A, ZNF343, GBA1, ATP2A1, COMMD6, RPL12, SLF1, UQCC2, LRFN3, USP54, DPP3, PCDH12, TDP2,
NMRAL1, TRIM44, ALDOA, ZNF383, MOSPD1, ELMO1, ZBTB18, DMKN, CATSPERG, NIF3L1, RRM2B, DNM1L, GCA, SNRPD2, R3HDM1, GNG3, MRPL39, MRPL40, GRAMD1A, NDUFS4, ALKBH2, CEP41, GINS3, TRPM2, TRAF4,
FAM107B, LGALS3BP, NTNG2, NIBAN1, MAP4K1, TRIB1, ZNF384, MPP7, DST, CREBL2, ADAMTSL3, DLC1, SRRM2, NOLC1, LIG4, MBTPS2, RC3H1, CPEB1, CORO7, WDR13, PARP6, NSRP1, DZANK1, ZNF169, NR1H3,
UCHL5, SPATA33, GMPR2, AURKAIP1, RUSC1, ARL13B, DDX19A, SEPTIN8, RGS16, MRPL24, RABGGTB, POLR2A, WTIP, MAD2L1BP, EPHA3, GSK3A, KAT7, ALG5, SSB, SMG9, KRT18, SLC16A1, SPTAN1, NOSIP, UQCC1,
VEZF1, HDAC5, GATC, HSPA1A, HMGN4, KRABD3, KCTD13, RERE, ST7L, ACLY, SEMA3E, ST7, WDR76, RPS13, C12orf57, CASTOR3P, PFKP, METAP2, PTCH1, RANBP3L, PTRH2, AGPAT1, PDCD7, SPATA20, SCAMP3,
PIM1, CEBPA, RPL29, SQSTM1, CAMK2D, CACNB3, ACBD4, NEO1, LMNTD2, TGFB1I1, ANAPC5, SLC3A2, RAB1A, RAP2C, RAD52, YKT6, MRPL49, SMIM8, DISC1, LHX6, RESF1, ZNF526, TMPO, EFNA4, FBXL19,
STMND1, RNH1, HMCES, USP47, TLCD4, TMEM242, SPEG, CAMK2B, OSBP2, DYRK1B, WDR91, ABCB8, CFAP410, PHACTR4, EPS8, S100A2, GCSH, COX10, TTC39A, XPOT, RFFL, NFE2L1, EPCAM, CELSR3, ITSN1,
ZC3H18, BAIAP2, TOP3B, GATM, KCNK1, KNTC1, TMEM167B, TRIAP1, MRPL30, TBX3, THADA, SRBD1, CFAP74, SRP19, ZNF570, GLYR1, GFM2, NOC3L, ABHD12, MARVELD3, RCC1, ELK4, CPNE8, THSD4, KLHDC10,
PDE11A, IGFLR1, ANGEL1, ACTL6A, ANK2, DDAH2, RNPS1, DCDC2B, PLEC, DCUN1D4, TBC1D7, HSPA1B, MZF1, YJU2B, PAPSS2, DDX55, ZCCHC9, ESYT1, SEC14L1, SNX11, PIK3R1, PIK3R3, TAF15, SPESP1, NUDT1,
AFAP1L1, DDN, RAD51, BCKDHA, TAF13, GCNT2, PPTC7, ZNF331, GSTCD, BSG, ITGB3BP, BCL9L, BCAT2, ING3, MED13L, ADAM15, FZD8, ZBED11, TP53, ZNF10, WDR54, TSHZ3, PPP4R3A, PAFAH1B1, GCC1,
ZNF45, NFATC4, RPL6, PCSK6, MAN2B2, AFF3, GTPBP8, FRYL, SPSB3, ZBED8L, ATP5MF-PTCD1, ACSS2, DDR1, DCTN1, RPS19, CENPT, ABHD17C, COIL, FTSJ3, MRPL34, TSLIG3A, TGOLN2, ERC1, SPEN, IDI1,
MAPT, CWC25, TICAM2, TEX14, YIF1B, NRN1, RAB11FIP4, RMND5A, SYNCRIP, CRIPT, ZNF197, ZMPSTE24, SAMD4B, CEP20, AMOTL2, AP1S1, MRPS7, MAN2C1, FPGT, MAPRE2, VGLL4, SIN3B, ZNF580, AK2, UBALD1,
MTHFD1L, DDX59, PPIL1, NRP1, EIF3D, DEPDC5, TXNDC5, WDR41, ZNF234, RALY, NUBP1, RPS17, RNASE11, THNSL1, S100A10, EIF2B1, PSMC2, MTMR9, NDUFA6, KHDC1, TPBG, BTRC, LTBP1, NAPEPLD, RPL5,
CCDC91, CAPZA1, SELENOT, KCTD6, OGA, KDM4A, VAMP3, PPP1R35, RBBP9, CSK, HEATR1, BTBD19, VMP1, RAD9B, MTX2, USPL1, NCSTN, IDH1, AFF1, SREK1, EXO1, HOXB6, CHMP2A, ETV3, SLC60A2,
BCL9, SLC25A35, DCAKD, B4GAT1, TBC1D2B, ACAP3, TMEM183A, RNF115, NOP58, STX8, OTULIN, FAM117A, PNP, PDCD2L, TFEB, FXYD5, COCH, DPEP2, PEX11G, BRAF, KLF7, DCAF15, SLC33A1, LYST, ZNF365,
TTPAL, RCAN1, ZRANB3, ERCC6L, IFNGR1, FANCE, OR2I1, PDE8A, ZNF146, SLC7A2, NAT10, CCDC174, PPM1L, UNC45A, CHN1, TUBD1, LEPROT, ZNF484, ZMYND8, TMEM128, SNX14, ZNF521, MICOS13, H2AC11, ZFP28,
DSP, DMAP1, AGBL5, RBM27, ILF2, PIERCE1, PRKAR1A, CREB3L4, PPP1R37, LRRC23, PRSS23, DUSP6, MDC1, CDC5L, HS3ST3A1, RBBP6, IZUMO4, GRIA2, ATP6V1G2-DDX39B, MAPK6, GPATCH4, STX3, SH3TC2, FAM227A, RNF11,
MNT, ETF1, VPS39, LFNG, PRKD3, SCAPER, DHDH, IMPA2, SDHAF3, MOK, TLE3, FHL1, MLLT10, ZFP14, SAP30L, DPP9, FAM114A2, C2CD5, LDHB, ATP5MF, MAP7, TAF11, LRRIQ3, CCDC159, PCNX2,
WDR83, ZNF217, SLC39A14, NAA16, CCBE1, RRM1, RGS5, ICA1L, RGS14, RTN4, ZNF8, HS3ST3B1, ZSCAN21, TIMM9, SDC3, DPF1, RAD54L, DENND1B, GIPC2, PAFAH1B3, PIGQ, SPG7, BABAM1, CAV1, CDCA5,
CBFB, WDFY3, CBR1, WDPCP, CLASP1, GDF9, VPS36, NUP62, MAPK10, ZNF224, NME1, CCDC57, KIF23, DUSP7, CEP126, PA2G4, ZNF688, CFAP298, CD68, ATP5MC3, HELQ, POP4, DNAJC2, ABCF1, SRSF2,
GNPDA2, ALDH16A1, ZNF440, SEPHS2, PFKM, NIPSNAP3A, CIC, IDH3A, ARHGAP15, LRRC75B, DPY30, ROR2, ISY1, ZFAND4, TEFM, MTHFD1, HS2ST1, MAPK1IP1L, DDIT4, MAP2K7, TBPL1, RUNX1, NPLOC4, CACNA1A, PPFIA3,
UBE2Z, AAAS, CFL1, DOC2A, DCAF8, CACFD1, PRM3, SULT1C2, CD2BP2, FAT3, WDR87, TMEM69, PLK3, RPS9, ZKSCAN4, SLC16A6, PHF23, IBTK, ZNF780A, ACHE, ALPL, UNC79, CLTCL1, TTC23, GPC6,
CYB561A3, ZSWIM1, TMEM8B, SGTA, GAS2, NUFIP2, DPM3, DPH6, LRRC71, FIBIN, EFTUD2, RFC4, TLCD3B, LAS1L, CACYBP, ZSCAN25, KIAA0825, CHD3, MAEA, SWT1, MARCHF10, ESR2, TP53I11, COQ9, IRX3,
PAM, ABHD17B, CEACAM19, MTIF2, TTBK2, WAPL, ARMC5, POMP, NFIA, OFD1, COASY, C6orf89, MBIP, RSRP1, MEIS1, AKIRIN2, WRNIP1, ITCH, SPNS1, SYNGR2, PCDHGC3, STIL, DIAPH1, SLC39A11, TMEM138,
ZNF221, TMEM208, HOXB3, SPATA13, CAP2, DEPDC1, ZNF30, MAP2K5, MRPS18C, TMEM79, TRIB3, TBC1D15, AFG2B, SMAD1, CDKL3, FSAF1, ZFYVE27, CCDC192, CFAP65, PDE4B, RPL36, KIAA1671, NQO1, PSMG1, CCDC88C,
FBXO28, PSMB3, MRPL36, CSNK1G3, STX12, PKD2L2, SPATA24, ACBD5, ZNF622, AARSD1, ZNF585A, UVRAG, RPS26, AHCYL2, H2BC21, GAPDH, NSUN6, SRSF10, NME2, DHRS7B, MEPCE, TRAF2, EFCAB10, ZNF207, PPM1H,
GIN1, APPL2, C14orf119, RABGAP1L, CNOT11, CCDC88B, TRAPPC2B, YBEY, BOLA1, PARD6A, ECH1, CNN3, HSD11B1L, CYREN, RAPH1, GUCD1, MCF2L, GGT1, NUDT4B, ALG3, ZNF653, BROX, ZBTB9, KDM3A, YARS2,
TOMM22, GPRC5B, FRA10AC1, MAGEF1, PCMTD1, SMU1, MCL1, ERLIN2, UBC, HIPK1, OCEL1, SMAD4, IFI6, EIF4A1, RBM22, ZNF284, GABPB1, CIAPIN1, ECI1, CFAP298-TCP10L, SYAP1, DNAAF19, CAPZA2, UPK2, ZNF155,
TP53TG5, SYMPK, GSS, NEDD8-MDP1, ZNF571, NPRL3, RHOBTB3, NR0B2, STUB1, GNAI2, STAG2, RFTN1, BNIP1, EEF1A1, FRS2, CACUL1, SLC22A15, MFSD11, HNRNPM, RPS7, ARMC12, SLC35F1, ZNF589, ZNF608, SLC26A11,
DNAAF4, NEK2, GGPS1, SDAD1, SEPTIN5, CCT6B, TMEM200C, SNRNP25, HM13, SELENON, ARB2A, AIG1, KMT2B, DSE, EIF3K, EPHA4, JUN, ZNF891, YBX3, LMO1, ADCYAP1, HNRNPA1, TUT1, METTL3, NUAK1,
TSEN15, PSMA1, EVI5, RIPOR3, ZNF345, GPX8, ZNF382, TMEM100, HNRNPL, TIPE1, EPHA2, CNPY4, CDKL4, BMS1, ITPR1, TSLIG3C, HECTD2, CTDNEP1, ANAPC11, SLAMF1, TMEM243, ZNF394, JTB, GLMN, BMPR1B,
MAN2A2, DCAF7, C2orf42, TMEM39A, ZC3H12C, IER2, UTP25, UBE2Q1, ELF1, PRKAB1, STRN, ANKRD11, DRC4, ITPR2, KIAA0586, ADD3, WASL, HOXB2, TMEM169, CABP1, VPS29, MPP2, WDR25, ZUP1, MICOS10-NBL1,
TMEM259, GPATCH2, PPHLN1, WDFY1, PABPN1, DBNDD2, KCTD5, NEK3, MASP2, MDH2, EMP3, VPS51, PDSS2, RALGPS1, LIAT1, HMOX2, EFCAB7, ACP2, ZNF181, STARD3NL, SVOP, TIPRL, PUS10, NFS1, FAF1,
TLK2, ZDHHC12, DCDC2, CENPS, ZFP30, ZBTB7C, DARS2, DPYSL2, ZNF510, POLR3C, TFIP11, ZFP69B, ZNF821, PTS, FBXO27, ZNF461, ABCA2, EXOC4, ETHE1, SLC35F2, RAP2B, PSTK, DCAF4, ALAS1, MED15,
LTA4H, SMC3, ARID5B, LMBR1, DHRS3, NR2F1, MFSD2A, TESK2, CATSPERE, VARS1, CSNK1E, MDM2, TYSND1, DNAJC6, KIF20B, ZNF793, PSRC1, KLHL8, DVL2, C9orf85, TM9SF4, INPP5B, DAB1, PGLS, SKAP2,
CLK3, COA6, ACBD3, ELP3, ZYG11A, HNRNPH2, SH3GLB1, PDCL, AQR, INTS2, LEPR, CBX6, ANKRD26, ABL2, ATP8B3, CST9, CLASP2, ADRM1, CFB, PARK7, HRAS, MCM3, B3GALNT2, BDP1, RLF,
PCED1B, CENATAC, LARS1, GPM6A, ADARB1, NFE2L2, ARHGAP5, EXOSC8, GTF3C3, KLF6, LZIC, ADK, SERPINE1, MYL6, PLCD3, RTRAF, RPL37, NCALD, HAGH, EEF1AKMT4, MAP3K4, NEDD8, SS18L2, VPS35L, NXN,
CLHC1, TEP1, GLRX2, CDKN2A, TTLL12, PPP1R3D, ZNF581, PRR14, EBAG9, SLC11A2, CENPS-CORT, MTR, AHI1, SF3A2, TMBIM4, TOMM20, HIRA, SAMD10, PEX5, GAPVD1, ZNFX1, TLCD1, TIMM22, SERTAD3, CADPS2,
GEMIN6, SIRT1, NOL10, SH3D19, THAP1, STT3B, MYOM2, SLC30A10, MAD2L1, NUBP2, CAMLG, H2BC5, ARMH3, NUP155, MARCHF7, PLEKHB1, PBX1, EIF4G3, FLYWCH2, MXRA7, C17orf100, SLC25A1, ODAD4, IGFL4, FAM167A,
TLN2, SMIM12, ZNF180, KBTBD6, ZNF277, TOR1A, USP7, POLR1B, CDKL1, WDR83OS, C12orf76, HSD17B7, STX16, PSEN2, DUSP18, TXLNB, MACF1, ECHDC1, LRTOMT, ZBTB8B, RPS14, BMF, CDK5, CCDC77, RBPJ,
SOX6, MOB3A, DPY19L3, LHFPL6, ATG12, APIP, PHLPP1, PLOD1, SSBP1, GPBP1, STX4, CYTH1, DNAJB4, SETD1A, MSH6, PIPOX, CLDN16, GALNT3, TMEM37, BAK1, TUBGCP6, SNRPD3, STAT2, TNIP3, H1-2,
PSD4, LIFR, RRAS, LSR, LGI4, SPATA17, TXNDC9, STAT3, WDR49, HBP1, RPS27, LRRC34, ETS2, NUDT4, ZNF318, RBBP7, MCTP2, MRPS12, CSAD, ARMC6, SMAGP, ANP32A, SEMA3A, VEZT, CORO7-PAM16,
SLC25A16, SMG5, PTPRB, CSNK1A1, LGALS8, MRPS35, KCNB1, EPB41L4B, KLHL24, PITPNM1, BTN2A1, BHLHE40, EIF2D, HMGA2, GRB2, NUF2, CBLN3, UBL7, EIF4A2, PSMD8, UBE2H, GART, JMJD4, GGA2, RSPH3,
MTUS1, TTC21B, SOCS2, CASP9, SPRED2, TMEM229B, ISL2, ST6GALNAC2, DNAJC14, RPS6KB1, AMZ2, ZNF585B, RFC5, CHAC2, PTP4A2, KRTCAP2, SRSF7, ZNHIT3, STK40, LRRC37B, BAP1, SLC22A23, MED23, POLR3K, PIP4K2B,
PARN, RPP40, PTPN12, PHYH, IFNAR1, FBXO8, ZNF700, NFIL3, MAPK4, MRPS30, REEP3, TMT1A, ERMAP, GTSF1, HAUS6, COPS3, KRT8, EED, RNF5, SEC22B, CNPY2, UTP3, CIB2, TOM1L2, TBX18,
CSKMT, JMJD1C, PROSER3, HSPB6, TRIM24, PPP2CA, NIPAL4, RARS1, CACTIN, KCNIP1, HNRNPK, THAP8, RNASEH2C, TBC1D9, GGA3, CHIC2, CSTF1, MYOM1, PHACTR3, GOLGA4, ZNF441, UGGT2, ZNF709, SMARCE1, STAU1,
RILPL2, TMEM170A, PGRMC1, ING2, GPR3, ZNF768, ATP6V1G2, CRAT, PPIP5K2, ZNF565, NCOR2, SMG8, ZNF721, PPIE, POLR3B, PHF7, LRP1B, CDK13, FANCD2, RPTOR, TGFA, MARK1, TBCB, PDXDC1, NDUFAF3,
PECR, H2AC20, MFAP4, TLE6, ZNF503, KIF18B, TRAPPC2, MTERF4, AP3S1, HMGCR, RAB30, KIAA1191, CELF2, OGG1, VAV3, SSU72, B4GALT6, MRPL44, PACS1, SIAH1, TMCC2, SLC35E1, TSPOAP1, FSIP1, ZBTB40,
SRPK2, WDR36, HMGB1, ADAP2, PDE4D, TENT2, MKS1, MYPN, BSDC1, ENPP3, SCYL3, CYP26A1, QRFPR, IRF2BP2, ULK4, ZFHX3, UQCRQ, SIX1, DSTYK, MAPK14, MIEF1, AP4B1, KANSL1, RHOC, PACSIN2,
STYXL1, TLE2, COMMD1, TMCO6, ADAT2, EMG1, MDP1, GLA, TOR3A, LMBR1L, RNF182, EPHA5, APEH, C17orf75, TBC1D32, DDX41, RPL10, RBBP8, CZIB, CKAP2, GLI3, KIAA1217, GARNL3, TRIM26, TUBA1B,
UAP1, BAMBI, DYRK1A, STK10, NECTIN2, UFC1, CYGB, GCN1, USP2, RWDD2B, BHLHE41, COQ5, OGT, AIDA, ULK3, TAS1R1, NOP16, TMOD1, RBM8A, PSMC1, CEBPG, CSRP2, SLC44A1, CLIC1, RNF20,
TTC14, BICD1, TTC38, QRICH1, SAR1B, PPP2R5E, BORCS7, MOB1A, CDH1, PTER, CLSPN, UBR1, FAM120C, ARHGEF37, HLTF, PPP2R5C, RO60, GTPBP2, TRMT1L, NEK7, MDM4, KDM5A, PRPF31, CTBP2, MYO10,
DLL1, ZNF212, LAMP1, ALYREF, NEDD4L, ARMC8, MED31, C4orf36, ZNF678, SNTB2, CT62, PGAP4, PDHX, PLS1, APOL2, TACR1, ABLIM2, HINT2, ZNF696, SELENOF, PCLAF, ALG10B, CLIC4, GNPAT, RBBP5,
ZNRD2, GPBP1L1, SNX5, CEP89, CCDC14, S1PR1, EID2B, ZNF569, CMPK1, EPRS1, ZSCAN23, OTUD3, EFNA5, ALCAM, CREM, SVBP, DDAH1, SLX9, RTCA, TNFRSF19, ZKSCAN1, RAB10, ARIH1, SF3A3, UQCC5,
SLC67A1, DTL, SMAD7, TACO1, ZNF233, ZNF227, ARFGAP2, CSTPP1, DTD2, EP400P1, COX7A2L, NIM1K, SPRTN, EDEM3, TNFRSF11A, HP1BP3, DDX21, CHMP5, ZNF529, SLC60A1, YAF2, ETV4, ARID4B, SIRT2, RPL4,
FAU, FAM219A, URI1, PMF1, RPS27A, POLR2F, STX16-NPEPL1, EEF1D, GTPBP3, TCHP, SAMD14, WRAP53, PIH1D1, UBXN6, AKAP1, SLC22A11, C1GALT1C1L, TMEM205, OGFRL1, KIF1B, PLK4, MAGIX, SCD, KLHL32, ROM1,
WDR81, EXOC8, FBL, VTA1, ITGB2, TMA16, DCLRE1B, IL17RD, PHB2, WDR11, KANK1, SCIN, FRMPD4, NET1, PGAM2, SLC12A4, GAP43, H1-0, CEP170, SLC10A3, BANF1, TRDMT1, RSRC2, AFG1L, FZR1,
LRATD2, ZCWPW1, USP48, TNPO3, CDK19, TCAIM, TOMM7, STK25, MAD2L2, PLEKHG5, ANP32E, RASGEF1B, TMEM209, MUC1, FAM76A, SH3BP1, POLR2M, DIABLO, ZNF777, TRUB1, WDR82, WDR37, AGPAT4, IST1, ZNF540,
DEDD2, CCDC7, MCC, KDM1A, SLC4A2, PTCD1, RXFP4, NUMA1, RASGRF1, PEX3, SLC35G2, ALDH1A2, ELL, MFAP3, MLF2, UTP6, FAM187A, DMTF1, PLXDC1, GOSR1, COX20, SS18, TMBIM6, DYRK4, HNRNPUL1,
GSDMB, OTOG, NFKBIL1, C22orf23, TASOR, CITED2, SMARCD2, TNNI3K, CEP44, ZNF792, IBA57, RPL34, NCAM1, TOR1AIP1, SNRPC, NUP153, ZCCHC17, EIF1AD, SLC37A3, NDUFS2, AKT2, EMD, FAAP24, EIF5B, MTMR2,
EIF3E, CLNS1A, CDKN2AIP, CCDC90B, FOXB1, GUF1, ISYNA1, NOD2, MYH9, YIPF2, ABCA3, SDHAF1, LMNB1, TRIM41, MRPL16, VPS33A, LNPEP, PRRG2, ERBIN, CAPNS1, ZNF544, STRADA, ARL5B, DROSHA, COG3,
CHMP1A, AKT3, NSA2, SIPA1L3, SERTAD4, KANTR, ZNF567, KMT2C, NECAP2, ADM, PGGT1B, AGTPBP1, RPRD2, IL10RB, SETD5, MICAL3, TYW3, ECE2, SCP2, UBN1, WDR70, ZWILCH, TRIP4, MYO1B, CDK5RAP1,
ENKUR, PRELID3A, ROMO1, BDKRB2, DNAI1, EEF2K, ANKRD35, ZNF443, EML2, OAT, DMAC2, EPB41, DNAJC25, UBXN1, PRCC, ZNF786, ARID4A, NAA38, BAHCC1, KHNYN, AURKA, BACH2, MFAP1, TXLNG, SKIL,
ATF1, PDZD7, PHF12, PAAT, NMNAT1, OTUD7B, ALKBH3, SLC25A4, NCOA7, MARCHF5, SVIL, ATP5F1B, ALKBH6, MED18, SUMO1, P4HA2, LAMA3, ACAA2, LRRC59, MAP3K3, FSCN1, ARMC2, HEMK1, ZNF568, KATNAL2,
SLC25A23, TMEM181, TMED7, ATF5
